Cushing Syndrome
Homo sapiens, DisGeNET, all sources

UMLS: C0010481
Class: Disease or Syndrome

Score 0.3 or more (7):
- CRH (corticotropin releasing hormone)
- POMC (proopiomelanocortin)
- PRKAR1A (protein kinase cAMP-dependent type I regulatory subunit alpha)
- PRKACB (protein kinase cAMP-activated catalytic subunit beta)
- NR3C1 (nuclear receptor subfamily 3 group C member 1)
- USP8 (ubiquitin specific peptidase 8)
- CDH23 (cadherin related 23)

Score 0.1 to 0.3 (7):
- GABRA6 (gamma-aminobutyric acid type A receptor subunit alpha6)
- CYBB (cytochrome b-245 beta chain)
- DRD2 (dopamine receptor D2)
- SERPINA1 (serpin family A member 1)
- GIP (gastric inhibitory polypeptide)
- GIPR (gastric inhibitory polypeptide receptor)
- PRKACA (protein kinase cAMP-activated catalytic subunit alpha)

Score below 0.1, mostly text-mined (112):
ARMC5 CYP11B1 PDE11A VWF CYP17A1 HSD11B1 MEN1 CGA CGB3 GNAS HSD11B2 HTC2 REN SST CGB5 CGB8 CTNNB1 GH1 MC2R PDE8B GHRL AGT AKR1B1 BDNF DST
FDXR IL6 LEP LHCGR NR3C2 PRL RNU1-4 SULT2A1 TP53 TXNIP RNU1-1 SERPINA3 ACAT1 ACP5 ADRA2A AGRP AGTR1 AGTR2 APRT ATR AVP BGLAP CACNA1D CAMP SERPINA6
SCARB1 CETP CNC2 COX8A CPA1 CYB5A CYP3A4 CYP11B2 ACE DMD TSC22D3 E2F1 F2 F5 F12 FASN FDX1 FH FKBP5 FOXO3 FOLH1 GHSR GSTA1 HTR4 IGF1
IGF1R IGF2 CXCL8 IL18 IRF6 KCNJ5 KRT5 CYP4F3 MFAP1 PECAM1 POR PPARG RET BRD2 SLC8A1 SLC12A3 STAR PHLDA2 TWIST1 TXN BEST1 CCDC6 HDAC9 C1QL1 UTS2
PMPCA SMUG1 SOST KRT20 BCOR NDRG2 GBA3 LGR6 SLC25A19 COASY FBXO32 PGR-AS1
